Curated Gene Ontology annotations of one organism
Evidence codes: ISS sequence or structural similarity

mitochondrial inner membrane (cellular component, GO:0005743)
- MT-CYB (Cytochrome b): located in, ISS

Organism: Antechinomys laniger
